Organism: Homo sapiens
Source: Orphanet rare diseases and associated genes

Associated genes (1):
- SLC16A1 (solute carrier family 16 member 1): disease-causing germline mutation(s), PMID:17701893

Disease: Exercise-induced hyperinsulinism
A rare form of congenital diazoxide-sensitive diffuse hyperinsulinism characterized by episodes of hypoglycemia induced by exercise due to an inappropriate lactate and pyruvate sensitivity in pancreatic beta-cells. Presentation is of recurring episodes of hypoglycemia associated with elevated insulin levels, within 30 minutes of a short period of anaerobic exercise. The degree of hypoglycemia associated with exercise is variable and is only partially responsive to diazoxide.
Identifier: ORPHA:165991
Parent terms: is a Disorder of carbohydrate absorption and transport; is a Diazoxide-sensitive diffuse hyperinsulinism
